Organism: Homo sapiens
Source: Enrichr library GWAS Catalog 2025
Set type: genes mapped to variants associated with a trait
Resource: https://www.ebi.ac.uk/gwas

Genes (12):
- APOE (apolipoprotein E)
- CADM2 (cell adhesion molecule 2)
- CALU (calumenin)
- CCDC188 (coiled-coil domain containing 188)
- EXOC4 (exocyst complex component 4)
- HLA-DQB1 (major histocompatibility complex, class II, DQ beta 1)
- PAX5 (paired box 5)
- PBX2 (PBX homeobox 2)
- RPP21 (ribonuclease P subunit p21)
- SPMIP7 (sperm microtubule inner protein 7)
- TOP6BL (TOP6B like initiator of meiotic double strand breaks)
- ZNF165 (zinc finger protein 165)

Set: MODERATE TO VIGOROUS PHYSICAL ACTIVITY LEVELS
